Organism: Candidozyma auris
Source: Gene Ontology annotations
Aspect: molecular function
Evidence codes: IEA electronic annotation

Genes annotated directly: enables, IEA (8):
B9J08_002814, B9J08_003486, B9J08_003621, B9J08_004010, CJI97_002870, CJI97_003560, CJI97_003694, CJI97_004013

Further genes annotated to more specific terms (2):
B9J08_003171, CJI97_003945

GO term: glycerophospholipase activity
Catalysis of the hydrolysis of a glycerophospholipid.
Identifier: GO:0004620
Synonyms: glycerophospholipid hydrolase activity
Parent terms: is a phospholipase activity
Child terms with annotated genes: C-type glycerophospholipase activity (1); D-type glycerophospholipase activity (1)
